Organism: Gallus gallus
Source: miEAA, miRBase Seed family mature

microRNAs (1):
gga-miR-33-3p

microRNA set: AUGUUCC
